Gene list: factorregulated
Species: Homo sapiens
Database: Harmonizome dataset GeneRIF Biological Term Annotations
Set type: biological term
Association: gene-biological term associations from literature-supported statements describing functions of genes
Measurement: association by literature curation

Genes (11):
AXIN2 CTNNB1 GSK3B HGS NF2 PLEKHA3 PLEKHA8 SNAI1 STAM STAM2 WNT1
